Organism: Rattus norvegicus
Source: Rat Genome Database disease ontology annotations
Evidence codes: ISO sequence orthology

Genes annotated directly (2):
- Mid1 (midline 1): ISO from ClinVar PMID:25741868
- Top2b (DNA topoisomerase II beta): ISO from OMIM; ISO from ClinVar PMID:17576681

Disease: B-Cell Immunodeficiency, Distal Limb Anomalies, and Urogenital Malformations
Identifier: DOID:9007742
Synonyms: BILU Syndrome; Hoffman Syndrome; TOP2B-RELATED CONDITION
Parent terms: is a B cell deficiency; is a Urogenital Abnormalities; is a Congenital Limb Deformities; is a Craniofacial Abnormalities
